Organism: Homo sapiens
Source: ChEA3 tissue library, upper GI
Content: genes co-expressed with the factor in samples of this tissue

Co-expressed genes (300):
HOXD11, SLC9A3P2, NEK2P4, SSTR5, HMX1, VAX2, XRCC6P2, C1QL4, RP5-961K14.1, SLC25A5P5, PSPHP1, GEMIN8P4, ABHD17AP4, KRT9, MYBL2, SRP9P1, PPIAP9, TLX1, HOXD12, EGFR, ALX4, SCD, PKM, ULBP3, RANP1,
LHX3, MTX1LP, TIGD3, PAX7, CCT5, HSPE1P3, YBX1P2, RP11-989E6.13, GJA3, EIF5A, IQCJ-SCHIP1, YWHAZP2, DUSP5P1, TEX19, LMNB1, RP11-262H14.5, CDC25B, KLK14, ALG1L6P, COL17A1, CRYBB2, AL021546.6, HOXD13, TSSK6, KRT74,
RP11-5P18.10, ANXA2P1, HOXC10, HOXC13, PDIA3, CHCHD2, FAM201B, EN1, CHCHD2P8, POLD2P1, SSU72L5, POTEF, CCT6A, HDGF, ESPNL, PFN1, XRCC6, HNRNPA1P8, YWHAG, FSCN1, RP11-603B24.2, VOPP1, INHA, AC018641.7, EIF4H,
RP11-500M8.7, RP11-146E13.5, HMGA1P8, PLK1, RP4-641G12.4, TPX2, SUMF2, SSU72L2, KLK6, MCM7, YBX1, HNRNPA3P10, CDH3, GTF2IP5, GAPDHP65, FASN, DEFB126, AHCY, ARTN, GOT2, ACTL8, CCT5P2, FAM53A, RP11-540B6.2, RANGAP1,
ALPP, NCAPD2, KRT8P14, SAPCD2, KPNA2, NUP210, WNT3A, EEF1A1P16, KCNJ5-AS1, G6PD, PADI3, DARS2, RP11-216L13.21, ANLN, GAPDHP38, RP11-244F12.1, FIBCD1, RP11-61N20.3, HNRNPA3P12, PRPS1P2, CSE1L, GAPDHP58, VAV2, OR7C2, IRAK1,
SPANXA1, SPANXA2, NECAB2, UBQLN4P1, WNT7B, AJUBA, HOXC9, MYOF, HNRNPA1P59, MSN, BNIP3P11, GOLGA8K, HTR6, GAPDHP69, HNRNPA1P26, AC090945.1, RFWD3, ACTBP1, RP11-571M6.15, CCT3, RANP6, SLC3A2, TSSK5P, KLK9, AC078899.1,
LDHA, HSPD1, KRT18P28, RPSAP76, EIF4A1P7, PPIAL4C, TAS2R38, EMX1, OAS3, FERMT1, GAPDH, ANKRD63, LPCAT1, H2BW1, ZNF572, CS, POTEKP, PSPH, TVP23C-CDRT4, KRT8P13, CHCHD2P2, CEP55, NUTM2F, HNRNPA1P28, RPN2,
NSUN2, SH2D2A, CYP2F2P, YWHAZP4, SLC7A8, SPANXC, NUP188, XRCC6P5, KRT8P48, RPL9P29, MCM4, KRT8P5, OXCT2, SCDP1, TPI1P2, CAPN1, ARF3, SENP3-EIF4A1, PKMP5, HSPE1-MOB4, SNRPFP1, MTSS2, ITGA6, MMP14, POM121,
SF3B3, RP11-447H19.1, PRNP, SETP14, NRG1, RP11-550F7.1, PCNPP1, UCN2, RP11-274B21.4, ZNF488, RBMXP2, RP11-458F8.1, CTD-3074O7.11, EIF5AP4, HOXD9, ST13P4, PXN, GARS1, CTC-308K20.3, DAMA-236L13.20, RCC2, RP11-598P20.3, HSPD1P5, EIF3B, LGALS3BP,
ACTG1P24, AC097711.1, EEF1A2, CCDC187, ITGB4, RP11-565P22.6, SUPT16H, CTD-2033A16.2, TUBB4B, ISG15, LAMA5, KCNH4, TIMCCP1, HNRNPA3P1, ZNF280A, RPS4XP3, RP4-738P11.4, ACTG1P11, ACTG1P2, BNC1, PKDREJ, ELF4, GART, SLC7A5, ST13P13,
RP11-390G14.1, ADAR, RP11-293I14.2, MT-CO1, PRR25, LY6E, IRX2-DT, RP11-34P13.16, TUBB2BP1, SLC25A5, OR2AG2, RPS2P5, ITIH6, TPM3, PPP1R26, HK2P1, CPA5, RP11-343C2.11, RP11-761N21.2, NOLC1, HSP90AB1, POLR2A, NONO, ST13P12, SHMT2,
HNRNPKP1, KDM1A, RP5-850E9.3, AC005336.4, MCM2, CAV1, NAP1L4P2, ISY1-RAB43, ANXA8, KRT8P32, SNRPB, ANXA2P3, TPD52L2, VSTM5, PSME2P2, WNT10A, SLC39A1, GPC1, RP11-651P23.4, CYCSP39, EIF3C, HMGA1P1, RP3-323B6.1, AC002985.3, ACTBP2

Transcription factor: FOXM1 (forkhead box M1)
